GO term: GDP-mannose hydrolase activity
Species: Canis lupus familiaris
Database: Gene Ontology annotations
Description: Catalysis of the reaction: GDP-mannose + H2O = GMP + mannose-1-phosphate.
Identifier: GO:0052751
Parent terms: is a pyrophosphatase activity
Aspect: molecular function
Evidence codes: IBA biological aspect of ancestor; IEA electronic annotation

Genes annotated directly (1):
- NUDT22 (nudix hydrolase 22): enables, IBA; IEA
